Disease: Partington syndrome
Species: Drosophila melanogaster
Database: Alliance of Genome Resources disease annotations
Description: A syndrome characterized by intellectual disability, focal dystonia of the hands and dysarthria.
Identifier: DOID:14744
Synonyms: mental retardation-dystonic movements-ataxia-seizures syndrome; MRX36; MRXS1; Partington X-linked mental retardation syndrome; PRTS; Russell-Silver-Like Syndrome with Skin Pigmentation
Parent terms: is a syndromic X-linked intellectual disability; is a X-linked recessive disease; is a pigmentation disease; is a visual epilepsy; is a Ataxia
Evidence codes: IEA electronic annotation

Associated genes (2):
- al (aristaless): implicated via orthology, IEA based on ARX (Hsa)
- hbn (homeobrain): implicated via orthology, IEA based on ARX (Hsa)
